Malignant Head and Neck Neoplasm
Homo sapiens, DisGeNET, all sources

UMLS: C0278996
Class: Neoplastic Process

Score 0.3 or more (44):
EGFR, BCL2, PIK3CA, PIK3CB, TP53, VEGFA, RAD51, ERBB3, XRCC3, ERBB2, GPX1, MAPK1, TGFA, DPYD, FANCD2, AREG, BCL2L1, CSF3, FAT1, MAL, RARB, TYMS, UROD, BAP1, CEBPA,
CYLD, FANCA, FANCC, FANCE, FANCB, FANCF, FANCG, FGFR1, FGFR2, GRP, MAPK3, STAT6, APOBEC3B, PRAME, FANCL, FANCI, FANCM, CDC73, BRIP1

Score 0.1 to 0.3 (21):
- RORA (RAR related orphan receptor A)
- SNX8 (sorting nexin 8)
- ALDH2 (aldehyde dehydrogenase 2 family member)
- CCND1 (cyclin D1)
- CD44 (CD44 molecule (IN blood group))
- CDKN2A (cyclin dependent kinase inhibitor 2A)
- CYP1A1 (cytochrome P450 family 1 subfamily A member 1)
- ERCC2 (ERCC excision repair 2, TFIIH core complex helicase subunit)
- GSTM1 (glutathione S-transferase mu 1)
- GSTP1 (glutathione S-transferase pi 1)
- GSTT1 (glutathione S-transferase theta 1)
- IL6 (interleukin 6)
- PIK3CD (phosphatidylinositol-4,5-bisphosphate 3-kinase catalytic subunit delta)
- PIK3CG (phosphatidylinositol-4,5-bisphosphate 3-kinase catalytic subunit gamma)
- PTGS2 (prostaglandin-endoperoxide synthase 2)
- STAT3 (signal transducer and activator of transcription 3)
- XRCC1 (X-ray repair cross complementing 1)
- SMUG1 (single-strand-selective monofunctional uracil-DNA glycosylase 1)
- HPGDS (hematopoietic prostaglandin D synthase)
- CD274 (CD274 molecule)
- H3P10 (H3 histone pseudogene 10)

Score below 0.1, mostly text-mined (702):
AKT1 CYP2E1 IL2 ADH1B ERCC1 HIF1A MMP2 OGG1 TNF NAT2 CTNNB1 GABPA MCL1 NFE2L2 SLCO6A1 GSTK1 ADH1C CDKN1A CTLA4 CYP2D6 EGF IGF1 MMP9 ABCB1 PTEN
CXCL12 MUL1 HAVCR2 ALB FASLG BMI1 CYP1B1 EIF4E EPHX1 HSPA5 MDM2 MT-CO2 MTHFR NBN NOTCH1 MAPK8 TLR4 WEE1 CXCR4 POSTN SLC12A9 MIR146A MTCO2P12 NAT1 ALDH1A1
APEX1 XIAP ATM BRCA2 CA9 CALCR CALR CASP3 RUNX3 CDKN1B ELK3 EPHB1 EZH2 FCGR3A GALR1 GSTM2 HLA-A HRAS IL4R IL10 ING1 SMAD4 MET MMP1 MMP3
SERPINE1 SERPINB2 PDCD1 SLC6A2 SLC6A8 SOX2 SPP1 ADAM17 TGFB1 TNFSF10 AKR1A1 HPSE BBC3 GAL ING3 UGT1A7 ANO1 ZNF331 NLRP2 RITA1 MIR21 LOC107987479 ACVRL1 AGRP ANXA1
BIRC3 ASAH1 AVP CASP8 CDH1 CDH11 CDK2 CHEK1 CRK MAPK14 CSF2 CYP2A13 CYP2B6 NQO1 DNMT1 DNMT3B DSG1 DSG3 EIF4EBP1 ELAVL2 ERCC3 FCGR2A FHIT FOXO3 MTOR
GCLC GZMB HGF HK2 HP HSPA4 HSP90AA1 IL1B IL2RA IL4 CXCL8 IL13 IL13RA2 IL18 ISG20 ITGB1 CD82 KISS1 KRAS KRT19 TACSTD2 MGMT MLH1 MMP8 MSH2
MUTYH NPC1 NT5E PRKN PKM POU5F1 MAPK6 ROS1 S100A4 MAPK12 SELP SKP2 SLC2A1 SLPI SOAT1 SOD2 SOX11 SPARC SRC STAT1 STAT5A STAT5B STK11 TRBV20OR9-2 TIMP3
TXN UGCG XPC ZFP36 DEK AIMP2 LY6D TP63 TNFRSF10B GALR2 ARTN PIWIL1 GRAP2 ABCG2 GDF15 YAP1 AHSA1 LILRB1 TBC1D9 SEC14L2 SH3BP4 RNF19A POLDIP2 ING4 PPP1R2C
DNAJB7 CBLL2 LINC01194 MIRLET7D MIR196A1 MIR205 MIR363 POU5F1P3 POU5F1P4 COMMD3-BMI1 ACHE ACR ACTB ADH7 PARP1 AGER JAG1 AGT ALCAM ALOX5 ALOX15B ANXA2 APEH BIRC2 BIRC5
APRT KLK3 AR ARF6 ATP7B AXL BAX BDNF BRAF BSG BST2 PTTG1IP DDR1 CASP9 RUNX2 CD247 CD34 ENTPD1 CD40 CD151 CDKN3 CECR CHRNA3 CHRNA5 CHUK
CISH CCR5 CCR7 PLK3 CNP COL1A2 COL11A2 COX8A CPOX CREBBP CRP CSNK2A1 CCN2 CTSB CYBB CYP2C19 CYP2C9 CYP2D7 DAPK1 DDIT3 DHFR DNASE1L1 DOK1 DSPP E2F1
ECE1 TYMP EDNRB EGR1 EPHA2 EIF4G1 CTTN ENO1 EPAS1 EPHA3 EPO EPS8 ERCC5 ERCC6 EXTL3 PTK2B FCGR1A FCGR1BP FGF2 FGF3 FGFR4 FOS FOSB GALC GALNS
GDNF GGT1 GLB1 GNG7 GPR4 GPX3 GPX4 GRN CXCL1 GSK3B GSTA2 GSTM3 MSH6 GUSB HLA-C HLA-DRB4 HOXD10 HOXD11 PRMT1 HSPB1 HSPB2 HSPD1 TNC IFI27 IFNA2
IFNG IGF1R IGF2 IGF2R IGFBP5 IGFBP7 IKBKB TNFRSF9 IL17A INSR IRAK1 ITGA6 IRS1 ITGA3 JUN JUNB JUND KCNA5 KCNH1 KDR KIF2A KLK2 KNG1 KIF22 KRT17
LAMC2 LCN2 LDHA LGALS1 LOX LTB LTBP3 LTBR MAGEA1 MCM7 MDM4 MFAP1 MIF KMT2A MMP7 MMP10 MMP14 MMP17 MRC1 MRE11 MT-ND4 MYC MYD88 MYH9 MYL2
CEACAM6 NEDD8 NEFL NFATC1 NHS NOS2 NTRK2 P2RX1 P2RX3 P2RX4 P2RX5 P2RX7 P2RY1 P2RY2 PAEP PAK2 REG3A PAWR PAX5 PCNA PDGFB PDK2 PECAM1 PER1 PFN2
ABCB4 PHEX SERPINA1 PIK3R1 PIK3R2 PKD2 PLAG1 PLAU PLAUR POMC PON1 POU2F1 PPP1R1A PPP1R3C PKN2 PROS1 PSMA1 PSMD9 PTGER4 PTGIS PTHLH PTK2 PTPN11 PTPN13 PTPRC
PTX3 RAC1 RAD17 RAD51C MOK RAD52 RARS1 RASA2 RB1 RBL1 RBP4 OPN1LW REL RELB ROBO1 RPE65 RPS9 RPS27A RRM1 RYR2 S100A2 S100A7 TSPAN31 SCD CCL2
CXCL11 SHMT1 SLC5A5 SLC6A4 SLC10A1 SMARCA2 HLTF SMN1 SMN2 SMO SOX9 ST13 STIM1 AURKA SULT1A1 TCF21 TERC TERF2 TERT TFRC TGFBR1 TGM3 TIMP2 SEC62 TLR3
TNFAIP2 TNFRSF1A TP73 TPI1 HSP90B1 TRPC4 TTR TWIST1 TNFRSF4 UBC NR1H2 UVRAG VDR VHL WT1 XPO1 XRCC2 XRCC5 ARHGEF5 ADAM12 HMGA2 CDK2AP1 ESS2 USP9X AXIN2
PDE5A NOL4 ADAM23 FADD TNFRSF10D TNFRSF10A IQGAP1 ALKBH1 ARHGEF7 TAX1BP1 TIMELESS BCL10 FOXH1 HSPB3 SELENBP1 F2RL3 SOCS3 P2RX6 CBFA2T2 EXO1 MAP3K13 DCLK1 AURKB PDLIM7 MAPKAPK2
TRIP13 PPIG COX5A RECQL5 TBPL1 NPEPPS CXCL14 CLOCK HDAC9 HDAC4 RASSF2 KEAP1 MELK ZEB2 SETDB1 RHOBTB1 NUAK1 IQSEC1 SLC23A2 RBX1 SCO2 BCL2L11 RAD50 G3BP1 STUB1
NOD1 MYL9 PRMT5 SEMA4D MYBBP1A CIB1 ZNRD2 ARID3B PDPN IGF2BP2 CTCF DCTN6 KDM5B SDCCAG8 MTMR11 CKAP4 COPS5 ESM1 PTPRT RASSF1 WIF1 P2RX2 MLC1 PPP1R13B DICER1
SF3B1 FJX1 PART1 LRIG1 MYOF HAVCR1 ZBTB32 FOXP1 SESN1 PDCD4 GOLIM4 TMEM97 CDH19 HOOK2 PSAT1 OBP2A RRM2B ASAP1 TAS2R13 TMED7 NDUFA13 LINC00328 TUBE1 PAIP2 TLR8
DCDC2 TDP2 GHRL NANS TAS2R5 KRT20 CPVL UGT1A6 UGT1A1 PPP1R12C TET2 TRPM7 NSD3 WRAP53 SHQ1 ZNF654 PAG1 ZNF395 DEFB103B C1GALT1 ACKR3 PCBP4 RAB25 MTA3 CIP2A
ANKRD36B KMT2C PDF RHBDF1 CSMD1 PPP1R3B LIN28A PALB2 ZNF703 ARMC9 COASY COL18A1 MAGED4B ARHGAP24 SESN2 MYCBPAP TCHP ING5 CNFN HOPX TRIM63 MTDH NLRP3 CYGB CSMD2
CYP2R1 PCP2 REG3G PIWIL4 TMC8 TET3 OR10A4 PWAR4 TICAM2 LIN28B VHLL CIMT MIRLET7I MIR10B MIR125A MIR125B1 MIR139 MIR145 MIR149 MIR181A2 MIR196A2 MIR203A MIR210 MIR23A MIR27A
MIR296 MIR29B1 MIR29B2 DEFB103A MIR335 CISD2 MIR375 MIR31HG MIR489 MIR499A GGTLC5P MIR608 GGTLC3 MAGED4 GGT2P GGTLC4P HOTAIR MIR885 CD24 TMED7-TICAM2 MIR3188 MICA P2RX5-TAX1BP3 PCAT1 GHET1
LOC110806263 H3P23
